Organism: Homo sapiens
Source: TFLink, small- and large-scale evidence (part 4 of 5)

Targets, continued:
SFMBT1, IRF2BPL, STK32C, USP6, OVCA2, LATS1, COA6, LLGL1, ITGA7, APOB, KIF5C, TMEM67, EFNA2, PPP1R8, TYR, NR0B2, GGNBP2, ZNF593, CEP164, ACSS3, OSBPL3, SLC25A3, ZFP36L2, TMCC3, C1orf53,
TRIM39, PASD1, SLC22A23, BTRC, KIF27, MMGT1, TINAGL1, KATNB1, CCDC86, TMEM171, TMEM223, FLYWCH2, MISFA, PGPEP1, ALOXE3, WWC3, DDX23, LAPTM4B, CENPW, CLINT1, KLF1, SLC30A6, ATAD3B, GLYATL1, GTSF1,
NDUFS4, RFTN2, COLEC11, IL18RAP, FAM228A, POU6F1, AOX1, JUNB, CFLAR, PLA2G4F, ANKRD29, KCTD17, FANCL, IPO8, GRHPR, CAT, ZBTB39, SLC25A48, NBPF14, SGPP1, MEX3C, ZFP2, KCNN3, GABRQ, PDLIM1,
MT-CO2, NSG1, IPO5, APC, SLC26A8, MMACHC, PXMP2, DCAF17, CFAP36, RHOC, ZNF253, LHFPL4, LPAR1, SPEF2, AKR1D1, KIAA1549L, TRBV23-1, FMNL2, PITX1, EID2, UROC1, SNRK, HYI, ZFP82, DNTTIP2,
ACVR1C, ARHGAP21, UBE2L5, MED20, JMJD4, POF1B, AGMO, C9orf72, SLC35E2A, EFR3B, SYP, SUGT1, PKN2, ZNF551, ZDHHC2, TMEM184B, ZNF354B, C19orf84, PNPLA2, TMED6, PTER, TBC1D13, ANO7, VAMP4, CPSF7,
PRDX6, C11orf68, FYCO1, BCAS4, PDE7A, HNRNPUL1, C1orf226, HSDL2, NRROS, ZNF488, ARIH1, USP9Y, RAB39A, AVPR1B, RGS5, ARL1, ERCC1, IL23A, IL20RA, ASAP2, ZNF704, MAGI1, EPHB6, PTAR1, SLC29A3,
HSPE1-MOB4, LMAN2, ACP5, UBR5, OAT, BBX, ZNF610, SLC22A15, MPP2, LIAT1, ZBTB11, PIGP, DHTKD1, GINS2, ANXA11, LIAS, ZNF816, KCNIP3, CIDEA, DIAPH2, CSNK1D, RASAL1, C19orf81, E2F1, NDUFB5,
MED9, SRRM4, BPHL, FLNA, OR6B2, WWOX, MSI2, AK2, NPHS1, CYP2S1, NBPF19, ACAA1, ALDH16A1, FRMD3, TSPO2, E2F6, CRACR2A, ATP5PF, GPX3, FGF3, NBL1, FAM199X, GPR39, ADGRA3, UNKL,
ZNF845, LIN7C, LCMT1, SPOUT1, SEC23A, INTS9, C9orf152, DHX36, SIRT3, IDH1, ARHGEF3, KRT8, AHR, MAP3K8, RUFY1, TIGD5, CFAP20DC, LYPD6B, RETNLB, RUSF1, NPTN, HDGFL3, BRIX1, DSE, ZSCAN5A,
MIDN, CCR7, KAT2A, RASGEF1B, EPM2A, TEX29, MIER2, TAF8, HYAL2, PLCH1, LGALS3, KIRREL1, TMEM237, PMM2, PRPS1, NETO2, POLR2A, HABP2, KDELR1, IPO11, LEFTY1, CSRP1, F8, MKRN2OS, PHF10,
PPP1R14D, HMGN1, RTBDN, CDK8, STARD4, SGSM3, SYNE1, SGIP1, FAM43A, PRR18, SACK1A, OSTM1, PTPN3, CDK11A, CSTA, NFKBIB, GATA6, BRD7, PSMA2, CDCA3, RPS6KB1, PGAM2, USP33, C5orf63, SLC13A3,
HOOK1, CCR3, VSTM5, SLC34A2, ACO1, USP25, ANO5, PINK1, MKRN1, C8orf58, TBC1D25, SETD3, ARHGEF40, CHTOP, DSP, PAX8, DHX38, NCOA5, ART3, TRGJP, C16orf95, LLPH, NHERF1, PLXNB1, HARS2,
RRP9, NOP2, SLC25A45, EVA1B, ZSCAN29, SOX5, LRP11, TUSC1, TNFRSF10B, CARD19, MELK, SEC23IP, HGD, TGFBI, KDM6A, MAX, MED28, METTL13, VPS16, XXYLT1, NUP205, MYOM1, APOBEC1, FAM47E, EDC4,
ALG2, KLRF1, EPHB1, TTK, BCAS2, NME1, NUP85, UBXN11, SETD4, MAP3K7CL, TTC12, RERE, SDHAF2, APOO, ENOX2, RANBP9, NFATC2IP, LYSMD3, YIF1B, ANKRD34A, MMEL1, RECQL5, ARHGEF28, CYP3A43, TYROBP,
TRIM16L, SQLE, SHOX, FURIN, DHRS4L2, H2BC18, SAFB, MRO, FRK, SV2C, ZNF32, ADAMTSL1, SLC67A2, ERLIN2, EFCAB12, ALG13, FADS2, PELO, NYAP1, SEC31B, LCN2, SERPINB8, ZFP92, LRPPRC, EMC6,
PJVK, ARL2-SNX15, ABR, ZNF431, SPIDR, LY6D, STAT4, IFIT1, NAA25, IGLV1-47, URGCP-MRPS24, LARP1B, CFAP298, VAV3, RPS24, TENT5A, CMTM6, NDUFV2, SCUBE1, PAAF1, DELEC1, CCR6, TFAP2B, ATP1B3, TMX3,
ST6GALNAC5, PPM1K, ZDHHC21, AGTPBP1, RBKS, CDAN1, TM9SF3, CLDN6, POLR3A, STAC3, PIEZO2, GRIK3, RIOK1, SNX20, SNRPD1, FAM107B, YPEL5, NIPSNAP2, SELENOW, KRT27, SCUBE2, QSOX1, BAIAP2L2, KLHL11, NOTCH1,
EEF1G, RPA2, ACSL3, ARHGAP25, TGFBRAP1, BORCS6, ULK1, ITGAV, TRIQK, PCDHGB6, IL17C, SLC25A36, GATM, MSX1, NEIL1, DENND5A, DOCK7, DNAJB5, ASDURF, ADAMTS15, GRAMD1B, GTPBP6, GAL3ST2, MOCS1, FKBPL,
GOLT1B, ULBP3, ID4, AOAH, MRPS27, TRHDE, GPR75, SLC2A13, FBXL7, CORO1B, OPLAH, OLIG1, LRRC40, KCNF1, NDRG3, SYT4, TWSG1, SUGCT, AGO1, CD164L2, CD68, LSM2, DENND2B, DUSP16, ZBTB33,
SRP19, BTNL9, CSPG4, INPP5B, SFR1, INKA1, NUBP1, CFAP100, PSMG2, EVC, MEIS1, SMG5, YIPF1, KHDRBS3, KCTD3, NCK1, CYTIP, GPR84, ARFIP2, CYBB, SEMA4B, SOX1, ZNF485, FBXL19, GBA1,
CRIP1, CNKSR1, PPARG, CCL28, ZSCAN10, CAMKK2, WDR45B, RILPL2, RNF181, LMO2, ECI1, PFKFB3, SPSB1, APOH, EBAG9, HSD17B14, TCP1, SYTL1, CHUK, GHITM, FRYL, FMR1NB, ASXL2, AP3B2, TRGV3,
CCR1, CDKN2D, KIFBP, RAB2B, CHID1, ARGLU1, CCAR2, MARK4, SPECC1L, ZNF784, MAP7D1, KCNQ1, PHF12, HLA-B, KATNAL2, TMEM256, ITGB2, MYO1H, ALOX12B, DXO, ACADS, MLYCD, REXO2, FOXP4, BIRC7,
OSGIN2, DNAJC19, NCR3, PCDHGA3, SURF2, GDAP2, ASPG, DSG2, FNDC11, HRK, CBY3, LDHAL6A, RRP1, CHRD, JMY, TUFM, DUSP18, DRAM2, COQ5, DHRS12, RPAP1, PPA2, TMEM115, RIC1, LRRN4CL,
SUN5, EIF4E, ZNF765, PAQR6, ESRP1, CHRNA1, RMDN1, C5orf15, OR4S1, LSM1, RUNDC3A, SAMD13, EMC10, ZNF700, SRSF8, NDUFAF5, MTCH1, ZNF250, USP16, SYNE2, NEK2, SPACA5, UBE2F-SCLY, CHCHD6, THAP6,
TRIP4, PRLH, TNFSF14, DDX60, WASHC2C, CBX3, CLTA, CSF1R, TIE1, DYNC2I1, PPP1R12C, EDARADD, VCP, FTH1, DYNC1LI1, CAMKV, ATP13A2, DKK1, SYNPO2L, MUC6, FBXO36, PRSS50, TRGV8, GDI2, FHAD1,
WDFY3, SRCIN1, UBE2S, SLC23A3, GRIN2B, DYRK1B, GNA11, ZNRF3, SMDT1, UBXN7, H2AZ1, IL22RA1, ALPK2, FAM186A, VMO1, FLT3LG, ZNF215, MRPL58, DPH1, ZBTB7B, PDCD4, HSP90AA1, PIK3R1, MTA2, KIF6,
CSF1, CREG2, NANOS2, ENG, DLL3, MAN1A1, ABHD17C, NUP62, MTG2, ITK, CDK2AP1, UEVLD, PJA2, HDDC2, PAGR1, HLA-DPA1, OBSL1, ETV1, STRADB, IL27RA, ERBB4, NEDD9, PGF, NDUFA9, DEMA1,
SMAD7, GALNT18, LMNTD2, LRRC14, PSAT1, ZNF408, CLCN6, SURF1, CNPY4, UPK1A, PCDHGB2, COG4, COL13A1, LRP2BP, C3orf86P, ATP5MC1, CXCL3, PARP9, TMEM218, DUSP22, SNTB2, FKBP1C, BCAT2, ZNF394, MELTF,
TNFAIP2, GATA4, POLD4, PAX6, DENND11, OR14K1, CIAO2A, TCN2, CMTM5, SLC8A3, RBM12, DND1, TEPSIN, ADSL, TPST2, GP5, LRRC59, ANKEF1, NECTIN4, NDUFA11, DPM3, TRAP1, GRM1, AKIRIN1, TBL2,
POLR2J3, DHX16, SP100, NOP10, ZNF117, CCDC166, TAF1A, MUC13, CCL24, ALKBH1, PRSS16, ASB16, FAM131A, DUS1L, CS, MACIR, NINJ1, FAM217B, BET1L, HSD11B1L, RAB11B, SELENOP, SERPINB1, PPP1R14B, WDR53,
SELENOS, PRKD2, MC5R, PRDM5, ACADSB, METTL5, KCTD18, PIM1, TMEM130, VPS37A, CRACDL, IFI27L1, FAM151A, YLPM1, CLIC2, SPRTN, FAM167A, IKZF2, MEGF8, HIPK3, ZNF391, SLC35F2, FOXJ2, LRFN4, FHOD3,
SLC6A7, HMGN3, BLM, GPR146, POLR2J2, PIK3R2, ANKRD20A4P, TDRKH, SLC35D3, ILF3, CACNB2, FCGRT, AKAP11, DTNB, LOC102724159, IRAK3, ARFGAP3, PVALB, CTXN1, SAR1B, EGR4, ELAPOR1, SCARF1, UNC50, SLC43A1,
SAMD15, ZNHIT3, ATF1, NAF1, FOXL2NB, SFRP5, MTURN, CCT4, SLC30A1, UBE2O, MOB3B, XPNPEP2, DDX3Y, FIP1L1, LRRC20, PDRG1, FOXH1, SNX7, LMO4, SUPT6H, CTSV, GYG1, COX4I2, OSBPL8, PLPP4,
PRRT1B, GAS2L1, PFDN1, MSN, CAPN8, C1QTNF6, ICA1L, FAM187B, IRF9, EIF3B, TRIM33, C8orf74, RBMS1, SLC25A44, INHBC, CGNL1, ANKRD10, KIAA0513, ZNF10, PROSER1, DNLZ, BNIP3L, ZDHHC14, FDXACB1, APOBEC2,
MFAP3L, ZWINT, HOXD12, LGALS8, PARL, SMAD3, ZNF830, LRCH3, SLC1A7, R3HDM4, ERO1A, PARP1, IRX6, GNG7, S100A14, DCLK3, NIPA2, SAC3D1, MCM3AP, NMBR, CHST12, SND1, EPSTI1, CENPM, ZNF341,
WDR41, P4HB, NEUROG3, MRPL41, COX7C, RAN, WDR74, TRIM66, DLGAP4, SMC2, KBTBD2, CBFA2T2, IQCC, NUDT7, DCAF15, ZNF569, ACER1, MNS1, NUDT21, CDKN3, C19orf12, AZU1, EZR, FBXL12, CNPY1,
MFAP1, BEND2, IL19, KCTD7, SENP7, GNG12, SPPL2B, FHOD1, TBC1D17, CPAMD8, CDKAL1, DUSP6, FGF18, RREB1, ZNF460, NUP93, PIN4, IL10RA, STOX2, CTNNB1, RAD51D, TRAV9-2, TXNDC17, SLC16A11, MRPS18A,
CTRB2, TCTA, ACTRT3, THEM6, SIX1, PKP3, LAMTOR3, PEBP4, DEPP1, TMEM177, SPTSSB, BCL7B, CDKN1B, KDM4C, H2AC12, SNX33, MATN3, RINL, PIK3CA, HBM, DGCR8, TRMT10B, LAMC2, PGLS, MRPS24,
NBPF11, ASF1A, ALPL, C12orf43, RALGAPB, CYB5D2, VSIG2, RORB, PGM2, CREG1, MROH6, MGP, EPC1, PRPF38B, IQCK, CCDC124, CENPX, DEXI, RPL26, OLIG3, DHX35, TMSB15A, SPMIP4, SMAD2, TAPT1,
PEX39, TRAJ31, LMF2, PHF5A, SMIM41, FOXO1, TMEM219, AIF1L, IRGQ, PMIS2, TMEM107, PCDHGA11, FBXL16, GH2, PLCL2, ATL2, SRRM2, DCBLD1, MPP4, TCP11L2, RGPD8, SCAI, MED21, ESRRA, PSME3IP1,
HCRTR1, IKZF3, RARB, GLA, AVEN, PXYLP1, NXNL2, ENOSF1, C4orf36, NSUN7, ITPRIPL2, PMPCA, CUL5, TRIM65, CRB3, ANKIB1, DUXB, UCK1, WRNIP1, XRCC4, PIBF1, MBLAC1, NMU, FZD6, APOA1,
ID1, FOXRED2, PSORS1C1, DNASE1L3, ZNHIT1, PFDN4, PTBP2, PTGDS, PIGB, ZNF770, RPAIN, PXDNL, TSPAN14, TACC1, KYNU, KANSL2, TMEM169, NPM2, SERINC5, SERPINA7, ZNF354A, AURKA, LEMD3, PACC1, CYB5A,
SYT1, LTO1, SIAH2, ZNF532, LIMK2, NRSN2, H2BC13, SRCAP, RSF1, MRPS26, MRPL28, EIF5A, CTDSPL, HSD11B2, UBE4B, MRPL20, TSPOAP1, LNX1, SLCO1A2, NGEF, A2M, ARMC9, LRRC45, NBPF9, KRTAP13-2,
PRR35, KIAA0232, TMEM101, EZH2, LRRIQ3, EXD1, SHISA2, REXO1, CRTC1, HECTD3, CPSF4L, TDP1, AGPAT1, ZNF224, EGLN1, HOXB6, HRH2, PRKAA1, PPP2R3B, KAT5, SIPA1L3, SLC15A3, PNPLA1, FUT3, RAB33B,
CIPC, KPNA6, KLF4, TMEM250, ENTPD8, RSPO3, ZMYM5, BST2, SLC16A9, RCHY1, RTN4, SMS, AP4B1, SPSB2, SLAIN2, HSPA4, RPLP0, HTR6, MED17, AVPI1, NELFB, PFN4, BOP1, NACAD, LAMA1,
ZNF169, NDUFS6, JPH3, CCDC61, MED12L, ADK, SCUBE3, GLMN, KNOP1, NCOA4, RPS3, MROH8, KLHL28, WDSUB1, POFUT4, GGCT, PCNX1, HACD1, EMC4, MAP3K10, SLC35E2B, DUSP28, PLEKHN1, LMO7, MFAP3,
NELL1, ELMOD2, AK9, FOXG1, UCP1, TRDC, OAZ2, PIAS3, GDF9, PBX3, DPF3, RPS6KA1, FOXN4, CLDN10, BCL2L1, ANAPC4, RCN3, C1D, BNIP1, SLC7A8, DNMT3A, BRPF1, DPY30, SYDE2, PCLAF,
CARD6, GSTM4, NDFIP1, SDC2, LCORL, ILDR1, PURG, TGM7, EFNA5, TSNAX-DISC1, BLVRB, GFOD1, CNTN2, PWWP3B, PHETA1, MYO15A, PCNX4, YBEY, FOXRED1, DRG2, POLR2K, TTI1, SYCE1, ABTB3, ZNF248,
DYNLT2B, CERS1, IFNAR2, GLT8D2, RFC3, FGGY, PDCD5, DPP7, MINPP1, AGRN, CIMIP5, SUB1, CDK19, FEZF1, ANLN, MCMBP, EPN1, HS6ST3, ANXA5, DNAAF11, HOPX, EFCAB6, CAPN10, FRY, DAGLB,
DDX1, HP, SPA17, TBC1D1, PPP1R18, NCKAP1, PLXNC1, TTC31, C3, CLIP3, AHCTF1, LY6H, SLC27A6, FLT3, RBAK-RBAKDN, PBDC1, ZNF347, RBM24, AUTS2, MYL1, ZNF691, CNTRL, GKAP1, PDZD7, FAM184A,
MTHFS, UBIAD1, DNAAF4, L1CAM, CNKSR2, JMJD6, SLC39A13, CCL27, PRTG, KRABD2, LHFPL6, SLC25A28, ACBD7, KRT26, ADRA2A, TLE5, POLE, CDC37L1, PTGDR2, CLK1, C2orf81, NDUFB11, CEP95, SLC47A1, ZNF461,
TDRD10, ZNF524, FAM184B, SMIM1, DHX58, BICDL2, RAET1E, KLHL10, SMTNL1, RAB9B, SLBP, SMARCC2, UQCC2, MIEF2, ACOT12, BMF, UTP20, EEPD1, EPAS1, GFPT1, STRA8, ZC3H11D, POLR1C, MOB4, GNAQ,
DORIP1, C1orf116, SEPTIN3, PPP1R12A, ZNF530, IVNS1ABP, CNRIP1, PLA2G4C, TMSB15B, MARS2, CAMK2N2, TSLIG3B, GPR135, MRPL16, B4GALNT2, ZZEF1, GRIA2, LEP, KLC3, ORC2, MTHFD2, INHBA, C22orf42, CLN6, ANKS1B,
EFNB3, BUD13, AK8, RNASE4, MSRA, SOX7, TEX52, MAST1, PAF1, CT55, STK4, CCN3, VTA1, SETBP1, IGFALS, SDHAF1, TPD52L2, RPP14, IQSEC2, RGS10, KLHDC8A, SERPINB10, CCNH, HEXIM1, DYNC1I2,
ZC3H4, DPP10, NEUROG2, ELP1, ZFP37, OGDH, UPP2, PSMF1, CAV1, AMDHD1, DPP4, RBM47, TEKTIP1, PPIC, FLVCR2, FERMT3, FZD2, VPREB3, ASPDH, SELENOM, AP1S1, SYNGR4, TLE1, PIP5K1C, SCP2,
MTF2, TOP2A, TSC22D3, TPCN2, HTR3A, SLC60A1, CFAP210, THSD1, USP37, JPT2, FRMPD1, WDR5B, AP3S2, C10orf90, TRAF4, KCNJ4, PUSL1, CISD1, ACAP3, ZSCAN31, PPIF, GNAI1, KMT2B, SLC7A6OS, ST7L,
CSRNP2, MPIG6B, CALML4, KCTD12, IFI30, SENP8, DCTN1, PAX7, DSCAML1, COMMD1, SCN3B, ANKRD20A3P, NPRL3, VPS54, ENPEP, OCIAD1, COX19, SERPINC1, LAP3, CDC20, ACVRL1, ZNF672, DDX11, SYNGR1, MFF,
MAST4, TMEM35B, ICAM3, HPSE, ZNF217, TMEM134, JPH1, CPPED1, TRBJ2-6, KLC2, MTPAP, LRRC31, IGHJ4, NODAL, GLRX, DNAJC18, JRK, PWP1, MVD, ASB1, MCRIP1, SIGLEC15, CD72, TMEM18, TBP,
RILPL1, SLC30A2, RPL35A, MAT2A, SLC43A2, HS6ST2, ANKRD9, RBBP4, CWC27, MYH11, NUMB, C19orf47, SMCR8, KDELR3, CPNE8, CAPN5, KLK13, THAP4, PMEL, SYT3, TRPM4, C6orf58, HEATR3, SORCS2, ADGRG2,
RRP12, CR2, ACSL5, TOX3, MECOM, PRR7, GAN, LSM12, COPS3, PFN1, SLC4A11, DISP2, PARP16, OSBPL1A, FUNDC1, USP18, DEPTOR, NEU1, DBNDD2, NFKBIA, STEAP1, AZI2, ZNF496, FCRL1, DCLRE1A,
HYLS1, ZNF774, USP10, GYS1, PADI2, ZNF229, FSD1L, RHOT2, SALL1, NUDT18, KHDRBS2, GPALPP1, CD3E, DBF4B, TMBIM4, RTN4RL2, ZNF621, MCFD2, IFFO2, PPM1B, KLHDC2, PRSS45P, STARD3, NPAT, ZRANB2,
ASNS, CADM1, GTF3C5, ZBTB4, SMIM10L2A, ALDH3A2, COASY, RHOBTB2, H2AC25, FAM131C, SMAP1, TMEM267, PSPC1, RBBP9, DDB1, RBM14, RPL11, B4GALT4, COQ2, LAMB1, TSPYL5, EXOSC5, EMILIN1, CAPG, TMPRSS4,
TCHP, XPO4, STXBP4, PCF11, SLC18B1, CCNB2, PPP2R3C, COQ7, ARPC4-TTLL3, CIMIP1, CSAG1, NDUFB3, RBM5, NSMAF, MRPL43, ELK1, USP11, U2AF2, ROBO2, SRPRA, NPY2R, RABAC1, ERLN, BCS1L, LURAP1L,
SEMA6A, POLR2B, THOC7, MICAL1, CC2D2B, TRAK2, CHMP4A, CCK, ANP32E, BMPR2, TMEM212, STUB1, FOXJ1, NELFA, RERG, OGG1, ZPR1, TTL, DIS3, GLRX5, SLC2A4RG, HOXB9, HDAC1, NSUN3, L1TD1,
ZNF552, CHRDL2, CNEP1R1, LSM14A, COL8A2, NOL11, USP22, SMPDL3B, AAMDC, LITAF, SNCAIP, ACYP1, WDR24, NOL3, ADCY9, PROKR1, TAMALIN, SETX, IGLV3-32, HMGXB3, DNAI1, SLC5A6, REEP6, PGGT1B, GPR137,
IFFO1, HPCAL4, SUV39H2, B4GALNT3, PDHA1, MMP24, ZNF512B, CPSF6, WASF1, AASDHPPT, MINDY4, ENPP2, PTGER1, MAPKAP1, PSMD10, FDPS, RPL30, KBTBD3, MTFR2, PSD2, ZNF430, JAGN1, CCDC70, LAIR1, PPIA,
DPEP2, AMT, PLAAT4, RNF146, SLC25A5, AMBRA1, CELF1, BACE2, VCF1, SYNGAP1, CHST3, EFCAB7, GRWD1, ZCCHC7, TGM6, CCL20, CYREN, ZBTB8A, ZNF724, HLA-DMA, MIGA1, RAB17, UNC5D, NUF2, ATMIN,
MRPS18C, MIIP, SLF1, P2RX2, GUCY1A1, ZSWIM8, INF2, TREX1, COPS6, PRKAB2, KRT19, AKNA, SFXN2, DMRT3, EMID1, AQP7, TRAV3, LAG3, SLC35A5, ERGIC1, TP53INP1, SIAH1, IGFBPL1, IL10RB, LPAR5,
SGO2, RNF6, RAB1A, RFX3, CLGN, TP53, HSPA8, RIN3, TKFC, SDF2, MAP3K15, SERPINB9, XTBD1, MCIDAS, MAP7D3, PPP1R11, FOXN2, SLC26A11, ERCC2, C7orf57, PPP4R4, AIFM1, PORCN, ROR1, GATAD2A,
GATB, ADPRHL1, ZBTB47, ENC1, HYKK, GFM1, EFCC1, COPB2, DIP2C, CRABP1, NOTUM, BRSK2, MKKS, GPR152, VPS45, MXD1, DNAJC21, CALCRL, CATSPERZ, EMC3, ZAR1L, SRGAP3, TAF3, DCDC2, EFHC1,
DELE1, MMP28, ZER1, GCHFR, ATP6V1B2, TGFB1I1, HMGN5, FGD3, SDR39U1, LRFN2, DUT, DISC1, VASH2, MAP2K7, GAR1, DCPH1, FIMP1, BIVM, HDGF, VPS26C, APMAP, RMND5B, CFAP184, PALD1, LAMTOR4,
GFI1, ZHX2, UTP15, MGST3, ZNF549, ODAD4, TLL2, ORC4, ALKBH4, MZB1, P4HA1, DNAAF6, LINS1, SNIP1, MAL2, SGSM2, PARG, PRDM8, INPPL1, QPRT, RET, CHCHD5, PARP3, NCAPG2, TRAJ7,
ZNF728, ZBED11, PRKX, VEZF1, GSTP1, SPNS2, OTUB2, PRMT7, NOA1, FTCD, VCF2, TGOLN2, ILKAP, DUSP4, EIF2B5, DHRS11, CRTC3, TRAPPC9, TM6SF1, AOC3, TENM4, RIC3, CD28, PAQR7, MSL2,
WDR54, ARPC5, MBD4, IL11RA, MYRIP, FICD, SGF29, IAH1, MCTS1, FAM110A, GPAT4, TTF1, TMEM258, MLEC, MIER1, RAG1, DNAL1, EIF3I, CRLF3, CBLN4, ST14, ARHGDIG, RSPH4A, TRAJ47, TXNDC5,
MKNK1, DDX17, SLC4A4, ZC3H12A, DLEU1, MRC2, CLDND2, RAC2, RBM43, DCAF7, ABCC3, B3GAT3, PCOLCE, AFAP1, DNAH8, AK4, KLF3, PRORP, NTS, MRPL52, RNF169, HEATR6, GNE, KREMEN1, GOLT1A,
BAX, CFAP61, PEX12, B9D1, RWDD3, MOSPD3, NUDT14, GPR22, CD9, ARPP19, TRIM6, STK26, GNAZ, C1orf54, HAGHL, CAMK2N1, C1orf74, CCSAP, NLRC3, STEAP1B, BCLAF1, TRAPPC4, ZNF234, LIN54, C20orf203,
DGLUCY, ARID3C, OTOP1, BLNK, FCHSD1, SP1, MYOC, MYL6, MADD, IDO1, EME2, BMP6, ZCCHC9, TEP1, GRAMD1C, RPL8, WFDC13, ACOT2, GLIPR1, MCF2L, ADAM8, MIA, CLDN4, DMRTB1, PRKDC,
CYP7B1, TRIM14, GPBP1L1, STAC, IRAK4, PPIL1, LRP6, SNRNP40, TMEM52, ITPRIP, NECAB1, PHAX, BCAN, TFDP1, SAR1A, KDM5A, CP, MIOS, RGS2, ZNF790, NRIP3, RMDN3, SNCA, TLCD1, SEMA6B,
SLC37A3, RAPGEF3, PLEKHG1, DNAI2, EIF1AD, SFTPB, ANKLE2, CRIP3, FAM120B, GRAMD4, MRPS15, NINL, DIP2A, TMEM91, LRRC74B, MMP17, TMEM121B, VPS13D, EXOSC4, GLOD5, DACH2, AP1S3, LHX1, HMGXB4, PSMG1,
UBXN4, ELAVL2, CEP295, MCRIP2, ADRA1D, TSPO, RAD17, WDR70, MT1M, NUP54, KNTC1, NXPH3, CCPG1, S100A6, KIAA2013, CIB2, C1QTNF9, PKP2, PGAP6, C1S, BBLN, PLD3, GZF1, WNT9A, FAM241B,
USP36, WFS1, NUDT19, SLC13A5, PRKAA2, PRTN3, FAAP20, NUDT13, SLC22A31, SH3RF2, CYC1, GPA33, PTTG1IP, HERC3, BTD, SOCS4, STRN, TRIM32, SSH3, WNK4, SLC5A5, DNMT1, ZNF554, RNF111, RNF213,
ZNHIT6, NAGK, SLC30A3, AFF4, CCDC187, COQ8A, SEC11C, RAB11FIP1, BNIPL, NARS1, GDNF, ATF7-NPFF, PRXL2B, DIPK2A, ZBED3, TRA2B, TRABD2B, IMP3, NSMCE3, WRN, THRAP3, LGMN, NAPB, SRRM5, HIRIP3,
CCR10, JOSD1, CEBPZ, CHRNA5, QTMAN, CRISP3, SKI, PGR, COX6B1, PIGY, IFRD1, SEPTIN11, OR1J1, NR4A2, RHOH, TEAD1, MRPL33, SERPINA10, ZNF556, ADGRB1, TSEN15, BICDL1, RASSF7, MED25, POLR3E,
ADAP2, FIGNL2, CACNG1, DENND6B, POLR2L, SPIN2B, DNASE1, RPS2, PDCL, C2orf69, STXBP5, ATG7, RPS27A, H4C1, SOAT1, TAPBP, DRC8, HACD4, ATP2A2, INPP5E, PLAA, FHIT, RINT1, TMEM209, ZNF410,
FGF14, SYT7, CMTM8, C8orf82, ABTB2, DOK3, UNC119, TBPL1, IFT122, ARL8B, ZNF76, AVIL, KLHL25, SMCO4, CSNK1G2, MED23, CKAP4, REXO5, DNAJC1, RD3, MT-CYB, GLI4, RALGAPA2, AMIGO1, STARD10,
TMEM143, SEC61A1, RBBP7, RBMXL1, MUC2, MX2, PABIR1, PRRC2B, ANKRD46, ZNF446, ENPP3, ACSM5, ORMDL1, TPGS2, KIAA1958, PROCR, GPX7, SYNJ1, RNF152, SGK3, ZNF649, CHD8, STRBP, LAT2, TAP1,
PTPRK, MOGAT1, EXOSC8, ARHGAP33, TLCD5, OLFM1, RASSF1, GEM, ANKAR, CDC6, MACROH2A1, INIP, MYOM2, TDRD9, FBXL14, DNAJC25, ATP8B1, CNTFR, RAMP2, CDK1, RAB15, VPS33B, UBE2E1, PRICKLE3, TMEM204,
ERGIC2, ABCF2, CRISPLD2, CTBS, NFYB, SAP130, NAV3, DIS3L2, GGA2, ACOX3, SOST, ISG20, BRK1, BORCS5, PDPR, UBE2V1, PLXNB3, TCF19, ZNF75D, UBE2Z, TANK, LY6E, ELOVL5, ZMYND11, EIF2AK3,
ARL5A, PRDM16, CDK13, UBR1, OGN, TFF1, CPEB4, SIRAL1, EIF4EBP3, VPS25, DNAJB12, ZFY, CCDC171, BAG3, UQCRQ, TRH, EPPK1, SLC75A1, NLRP1, AURKC, PCSK9, CASS4, ITGB4, POLL, TRUB2,
ZNF518B, WDR38, HES3, TMPRSS15, SLX4, ICE1, SLC66A3, PACSIN1, STMN1, LCNL1, FADS6, IL4R, GLIPR1L1, FNDC5, MAFG, PCYOX1, OSBPL11, HNMT, FBP2, HMX2, KRTAP5-4, PRKACA, ARHGAP8, CAPZB, ZNF780A,
APH1B, VTCN1, MT-CO3, CAPN7, MCU, FKBP5, BLOC1S5, ZGRF1, MPO, MICU3, CDCA5, ESR2, CHST13, SCLT1, ATP6V1H, MTSS2, DTL, GSTM2, ABCG4, TBC1D5, LSM6, MEF2A, SLC25A46, FKBP15, ZNF335,
UMAD1, CHD2, PYCARD, ATG14, IFI16, SIX2, CREB3L4, NDUFC1, CMTM4, SSNA1, FBXO30, URM1, RMP64, HNF1B, ZNF775, ADNP, KIF5B, CARD10, RBBP6, C3orf18, CADM3, ISM1, MYCBP, RBP4, ZDHHC8,
CEP250, PADI1, TMEM268, SPATA33, TBC1D10C, CILK1, MACO1, OLAH, RAB28, ERFE, PRX, NONO, SEZ6, TMEM131, ATG16L1, CHMP4C, PDP2, SLIT3, NPC1, SRD5A1, ATP6V0B, PARN, TAX1BP1, RAB3IP, C2CD3,
UBASH3A, SULT1B1, ZCCHC4, TMOD4, PIWIL1, KIFC2, IGHJ5, NEU4, ARFGAP2, SPATA6, TRRAP, MPDU1, CFAP92, STT3A, POC1A, IARS2, ZNF417, DACT1, KMT2A, GSX2, FGA, FAR1, COPZ1, ZNF776, ALDH18A1,
OLA1, WNT11, ZNF429, TFEB, FGFR4, TP53I3, SMAD9, RPP25L, NEURL3, INSRR, C8B, KLF7, FOXD3, SNX22, NCAPG, ITIH4, RSAD2, JAM3, SGCB, PPP1R15B, PLPPR5, GPRC5A, MX1, NKAP, CDC42EP3,
PLCZ1, LSM10, OGT, SYNCRIP, BPNT1, RAMP1, ACADVL, FBXO25, HAL, LCE6A, NUBP2, ANKRD54, PPP6C, NRG1, RASD1, TAF12, DDX55, RBM48, EDN2, AGPAT5, GUCY2C, RAD21, CYTH3, RHOG, TRIB3,
SPACA1, REEP4, CPB1, SRSF4, GHR, MT1F, GCNT2, SF3B3, TRIM45, EHD3, CFL1, SLC4A9, MDGA1, IRAK2, SPATA32, OCSTAMP, DNAH17, LIMK1, ECHDC1, ATP2C2, CARS1, DNAH11, GFAP, CYP2R1, NIPAL3,
TULP1, NMT1, SORL1, TRERF1, VPS13C, ZNF737, SLC25A15, IGSF8, NOL12, SLC25A25, RPL37A, SLC9B2, PRPS2, SLC25A33, CUX1, SCARB2, TRPM8, TMEM236, BANF1, JMJD1C, TGFB2, GABRB1, HPDL, USP8, CENATAC,
NEFM, SPTY2D1, HERC4, TINCR, IFT43, NKAIN1, ACTL6A, TREML2, ARHGAP11A, AP5S1, HMBOX1, LDLRAD4, FOXR1, PKP1, MYT1, MGAT1, CCDC77, GAMT, SWI5, NEMF, NKX2-2, FAM234A, ZNF813, B4GALT1, RAB7A,
CPSF1, DCAF16, MED29, BCAM, PRLR, DET1, GJA8, TARS1, KPNB1, GALNTL6, CHTF18, FAM209B, MACROD2, ADAT2, MAGOH, SRSF10, ARSF, ZNF570, PKP4, HDAC11, TEX264, GALNT7, STX8, CCL3, CEP104,
CLDN15, CHMP6, CCDC47, RCC1, AGXT, TSSK3, LBR, ZDHHC9, UBE2L6, RGP1, PRR23A, NDST4, HNRNPA3, EMC2, RAB18, WDR73, CALM3, WIZ, PRAC1, MED12, TBXAS1, PPP1R21, SLC26A10P, LSP1, POLR1F,
KCNJ12, PMP22, MYOCOS, SCYGR1, BLTP1, GINS1, SSC5D, TMCO4, CHRNA3, CLIC4, POLR3GL, KANK1, MDGA2, SLC12A8, DNM2, MGAT2, INTS11, MRPS12, TCEANC2, PYROXD2, GPR137B, CCDC9, MECR, WDR93, PDCD2,
ABCC4, ZNRD2, TESK1, LRRC7, H2AC20, ZBTB43, SPNS3, EXT1, CAAP1, HHEX, MRPL21, COMMD10, IDH2, PARP15, TNFRSF11A, TEF, MIPOL1, SLC7A2, PNN, ZNF8, FNDC8, THEMIS2, NEUROG1, GPRASP3, OXCT2,
LYPLA1, PDE9A, JAK3, KCTD8, TNNI3K, IQANK1, TMA16, HSD17B12, LENG1, PI15, ZNF778, SREK1IP1, HMGN2, UPF3B, SPATA7, RMND1, MED1, LST1, ZBTB9, ATP1A1, PGD, GUCY2D, POU4F1, ADAR, SNRPA1,
NCOA1, POLR3D, FTL, CTSW, FAM120A, SORBS1, AMD1, FKBP11, MMRN2, SHC3, HDAC6, CLVS2, LTK, IKZF1, NAXE, KLHL13, SCAP, ARPIN, LYST, FLNB, NDUFA6, ARHGEF39, ZCRB1, USP43, ACTR3,
USP24, RBM41, PTRHD1, PI4K2B, SARNP, ISLR2, CELF6, EMC7, MAFB, GNB1L, FAM234B, WDR11, ERCC6, DENND4C, DHRS9, CALHM5, AEBP1, HNF4G, BAG2, ZNF773, PANO1, PCNP, SORCS1, ERMAP, IQCE,
ACSS1, UQCC3, KCND2, PADI4, ATP5F1C, CROCC, COPA, IL33, HAP1, ATP8A1, PPP2R5C, HAUS2, MARF1, TNFSF18, FOXK1, NDFIP2, PICALM, ABHD11, OPRL1, B4GALNT1, NIPAL1, WDTC1, SKIC8, SYNPO, TNRC6C,
EPHA1, TMUB2, ZNF428, PRDM7, COPG2, DYNC2I2, SF3B4, PODNL1, DYRK2, CAMKMT, RTN1, EARS2, FAHD2A, PALS2, PKD2L2, IRF1, ZNF414, TCIRG1, TEX56P, RND3, DOK4, MRPS14, S100A16, SLC16A14, THSD8,
ARRDC4, ENO2, SERTAD3, LRRC17, SNRPF, UBE3B, PSMD13, DAB2, BCL2L15, OXLD1, MAF1, RTF2, TTC3, ARFGAP1, PIP5K1A, SYNM, TASOR2, FBXL17, NR2C1, TBKBP1, ITLN2, CYP4A11, RESP18, MRM1, MLST8,
CPNE5, UBE2C, CASK, CNOT4, ACSM1, TMEM119, TRUB1, FBXO15, CYP3A5, NOB1, CCDC9B, CCDC88A, LRRC37A, TRPC1, FREY1, CHCT1, DZIP1L, ATP11A, NFKB1, USP34, HSPA5, RASSF8, CAB39, CYP4F12, TRAF7,
AGAP2, GSR, ZNF675, MORC2, ELMO3, SLC38A3, EIF2B1, PLEKHG3, DRC11L, DLGAP3, NLK, TRAJ10, TIGD3, RFLNA, CDH20, PPP2R1A, STMP1, PHACTR4, IFNGR2, NBR1, G2E3, P2RY2, ELP3, TBX3, TXNDC9,
S100A10, CMPK2, MAMLD1, IRF6, DLG1, ZFPM1, C19orf53, PRPSAP1, DNAH7, DPAGT1, ZNF788P, SZT2, TRAJ30, MXD4, WDR62, RPP25, CSF2RA, FAM241A, SPAG8, ANKRD13C, CHMP2A, PRR5-ARHGAP8, OSBPL2, TMEM239, GALR1,
TCF4, NOX5, MAP3K20, ABHD6, UBASH3B, STOML3, FYTTD1, LAMP2, TM2D2, HINT1, BEND6, SHOX2, CASC3, LMAN2L, CLIC3, PARVA, LRRC4B, RHBDF2, PRDX3, SUSD4, CTSZ, CLUH, BICC1, PRDM11, ZNF787,
ZNF233, ADGRF3, HES6, ZNF318, FAM50B, ZNF540, HSD17B1, CFAP20, COL14A1, SCRN3, TCOF1, SUCLA2, RELL2, LMLN, CAPZA1, HS3ST2, BLOC1S6, LTB4R2, TRPM1, MTMR3, PKMYT1, ITGB6, ALDH6A1, USP13, GABRA4,
MEIOC, HMGA1, TBC1D10B, ZNF280C, QDPR, PPP1R9A, LDB1, SMCO2, MTF1, DLC1, SYCN, GLRB, UBXN8, ESCO1, TSPAN1, XYLT1, DHX8, G6PD, LCAT, CAMK2G, DDX54, ZC3H15, HP1BP3, PRRT4, RAB38,
KLF5, GYPC, BSPRY, MRRF, ANKRD63, PRPF19, VCPIP1, S100A5, TMEM176B, PERCC1, RASAL2, TNS3, RYR2, DGAT1, ATP7A, KANK2, CCNO, C1R, DNAJC22, PLEKHD1, ZFP91, DBNL, APBA1, HIGD2B, TRPC6,
GIMAP1-GIMAP5, PSMD8, NEK11, SERP1, CCNE1, FXYD6, UBTF, HJURP, AGAP1, POLR2D, MTERF1, TBC1D12, PRKCSH, MT1H, IZUMO4, KCNH5, ESYT1, ZNF592, PSME1, AJM1, TSEN54, CHRNA6, SQSTM1, GALNT10, KLK8,
VWA5A, PALMD, TMEM14B, NLRP4, FARP1, CIMIP2C, FKBP7, CENPB, CCDC122, CCDC62, ZNF135, ZNF730, CDS1, SPC25, CPNE7, SHISA5, KRCC1, TIMP2, COMMD4, ATAT1, SEMA4C, CDR2, AAAS, AEBP2, DDIT3,
NKAPL, SDHB, PIGR, NSUN4, CTTN, SIT1, TP53I11, CSDE1, FBXW4, NDUFC2-KCTD14, CFAP90, ODF2, TAGAP, SUPT20H, KCNA3, TMIE, STYK1, RIPK1, FAH, KCNAB3, SAMD4B, NMNAT2, ASB8, BAP1, RHOBTB3,
MYH9, ABHD14B, EEF2, DEF6, PEX11B, GTF2F2, CCDC71, ZNF543, SCAND3, C4orf46, TTC32, ITGA3, IGSF9, NSMCE2, SEH1L, PPM1E, PLEKHH2, ITM2A, MIA-RAB4B, ATP5PD, CIMAP1B, LAMP3, INPP5A, ZFP69B, TPX2,
TOP6BL, BBS4, POLD1, ALG3, MARK1, IPO4, DNPH1, PACRGL, CHORDC1, TTLL10, ZNF781, DNASE1L2, CCNA1, CYP27C1, KCTD9, OLFML2A, LCA5, GALNT14, ELANE, CEP43, SLA, TMT1B, ARAP2, HDLBP, EBF4,
B3GNT2, SLC25A26, CBLB, NFKBIL1, NLRP2, ZNF2, ZNF585B, LCN8, NCCRP1, CFAP77, CCDC163, STMN3, TAC1, SLC2A12, ZNF821, WDR27, SUPT3H, TCAF1, THAP11, DNPEP, MTG1, CARD8, EYA3, POLR1H, ATP23,
IL5, NIF3L1, ATP2A3, MTO1, MB, BBOF1, ENKD1, PSMG3, TLR5, RASEF, TVP23A, SNX24, MGRN1, VAC14, FOXC2, EVA1A, ZBTB18, ROBO4, PAK4, SMPD4, TMEM95, C17orf100, KIF7, SAP18, RPS10-NUDT3,
CDKL1, TSTD1, DNAJC28, CACNB4, RAB23, DLL1, CABP7, POLM, SOWAHB, ZNRF1, WEE1, SLC18A1, PM20D2, RBM19, RAB3GAP1, RNMT, C19orf48P, IGHV3-48, WWP1, VAPA, TMEM132A, ORAI1, OXR1, CD300LF, ELF4,
KICS2, TXNIP, NKX6-2, ZNF582, IL9R, IGF2, ZBTB32, LAMP1, MRPL18, HLCS, IL2RG, ZSCAN18, SEC14L5, RBPMS, ZNF736, MSL1, NDUFB1, KCTD15, TICRR, DHDDS, PAX9, TMED4, MN1, FBXO24, SOCS3,
WDPCP, ANKMY1, IRF3, UQCR10, SERPINB6, ZNF827, FAM120AOS, CD247, OTP, DPM2, GTPBP1, MAP4K2, IKZF5, FAM81A, PLEKHH1, CD207, RAD51AP1, SPAG1, ETHE1, HFM1, TSKU, CASTOR3P, UBA7, LHX6, SULT1A2,
TXNDC15, TRPM2, IQGAP3, MYBPC2, SLC27A5, DVL3, PHOSPHO2, YTHDC1, DBF4, ACOX2, CFAP299, ZNF304, ZNF91, CACNA1E, VIPR1, GLTP, EDEM3, APRT, ADCK1, OLFML2B, CPTP, ZNF292, PABPN1, WDR45, JUND

Transcription factor: ELF1 (E74 like ETS transcription factor 1)
